# Papillary renal cell carcinoma, sporadic

Organism: Homo sapiens
Source: Enrichr library DisGeNET
Set type: genes associated with a disease
Resource: https://www.disgenet.org

Genes (17):
- UBE2K (ubiquitin conjugating enzyme E2 K)
- ERBB2 (erb-b2 receptor tyrosine kinase 2)
- UBE2S (ubiquitin conjugating enzyme E2 S)
- ARAF (A-Raf proto-oncogene, serine/threonine kinase)
- HRAS (HRas proto-oncogene, GTPase)
- MTOR (mechanistic target of rapamycin kinase)
- TP53 (tumor protein p53)
- FBXW7 (F-box and WD repeat domain containing 7)
- RHEB (Ras homolog, mTORC1 binding)
- CDKN2A (cyclin dependent kinase inhibitor 2A)
- SEMA6A (semaphorin 6A)
- BRAF (B-Raf proto-oncogene, serine/threonine kinase)
- CDC34 (cell division cycle 34, ubiquitin conjugating enzyme)
- PIK3CA (phosphatidylinositol-4,5-bisphosphate 3-kinase catalytic subunit alpha)
- HIF1A (hypoxia inducible factor 1 subunit alpha)
- SETD2 (SET domain containing 2, histone lysine methyltransferase)
- FGFR3 (fibroblast growth factor receptor 3)
